Compound: Cystamine dihydrochloride
Species: Homo sapiens
Database: DSigDB
Evidence: PubChem bioassay activity

Targets (4):
- EHMT2 (euchromatic histone lysine methyltransferase 2): Potency 25.1189 uM
- MPHOSPH8 (M-phase phosphoprotein 8): Potency 79.4328 uM
- VDR (vitamin D receptor): Potency 14.1254 uM
- MAPT (microtubule associated protein tau): Potency 12.5893 uM; Potency 14.1254 uM
